Rhinovirus A98 2A
Homo sapiens, Enrichr library Virus-Host PPI P-HIPSTer 2020

Set type: human proteins that interact, or are predicted to interact, with a virus or viral protein
Resource: http://phipster.org/

Genes (12):
- ARHGEF4 (Rho guanine nucleotide exchange factor 4)
- GRB2 (growth factor receptor bound protein 2)
- SFN (stratifin)
- SRC (SRC proto-oncogene, non-receptor tyrosine kinase)
- STAT1 (signal transducer and activator of transcription 1)
- STAT3 (signal transducer and activator of transcription 3)
- YWHAB (tyrosine 3-monooxygenase/tryptophan 5-monooxygenase activation protein beta)
- YWHAE (tyrosine 3-monooxygenase/tryptophan 5-monooxygenase activation protein epsilon)
- YWHAG (tyrosine 3-monooxygenase/tryptophan 5-monooxygenase activation protein gamma)
- YWHAH (tyrosine 3-monooxygenase/tryptophan 5-monooxygenase activation protein eta)
- YWHAQ (tyrosine 3-monooxygenase/tryptophan 5-monooxygenase activation protein theta)
- YWHAZ (tyrosine 3-monooxygenase/tryptophan 5-monooxygenase activation protein zeta)
